Relations of Homo sapiens SMAD1 in MSigDB transcription factor motif sets, through Pathway Commons

SMAD1 controls expression of ACTR1A; ADCY8; AGPAT4; AJUBA; ANKRD35; ANP32E; ARAP3; ARHGDIB; ARHGEF19; ARID1A; ARID5A; ATP2B4; ATP6V1E2; AUP1; BCL2; BCOR; BMF; BMP4; C1QTNF5; C1orf21; CACNB2; CACNG2; CACNG6; CADPS; CALD1.
SMAD1 controls expression of CBX5; CCAR2; CCNI; CD68; CDC45; CEP57; CHD6; CHRM1; CHRNB2; CKS1B; CNIH2; CNOT4; CPNE1; CREM; CRIM1; CRK; CSNK1E; CSRNP2; CTDSPL2; DACH2; DCHS1; DDOST; DDX17; DIO3; DMXL1.
SMAD1 controls expression of DNAJC11; DQX1; DUSP2; DUSP5; DYNC1I1; EIF4E; EIF4G2; ELAVL2; ELK3; ELN; EN1; ENTPD1; EVX1; FAM76B; FBXW7; FGFR1OP2; FHL3; FOXN3; GABRB1; GARNL3; GATA1; GDNF; GLRA1; GPR3; GPRC5D.
SMAD1 controls expression of GRHL3; GRIN2D; GSE1; GTF2A1; H3-3B; HCLS1; HEXIM1; HNRNPA1; HNRNPUL1; HOXB1; HOXC13; HPCA; HPX; HTRA2; IGF2BP3; IGFBP5; IL1RAPL1; INTS13; IRX2; IRX2-DT; JADE1; JAKMIP2; JMJD1C; KBTBD12; KCNA1.
SMAD1 controls expression of KCNC1; KCNH2; KCNJ5-AS1; KCNN4; KCNQ5; KLK14; KMT2E; KTN1; LAG3; LAMA3; LAMB3; LCOR; LEFTY1; LEFTY2; LHX6; LIN28A; LINC01138; LRRTM3; LTBP1; MAGED2; MBNL1; MEX3B; MEX3C; MIR22HG; MRPS18B.
SMAD1 controls expression of MYBPC2; MYH6; MYL6B; MYO18A; NCDN; NCKAP5; NDUFS4; NEUROD1; NFE2; NIBAN1; NOTCH3; NRGN; NRP1; NSD1; NXPH4; NYAP1; ODR4; ONECUT2; OTX2; PAFAH2; PDGFB; PHC1; PHF12; PI4KB; PIAS3.
SMAD1 controls expression of PIK3CG; PIK3R1; PIM1; PLA2G2F; PMEPA1; POLD4; POLG; PPP1R10; PPP1R15B; PRMT1; PRMT3; PRMT8; PRX; PSD; PSD4; PSMB1; PSMB2; PTCH1; PTGFRN; RAB5C; RARA; RASAL1; RBM12; RBMS1; RDH10.
SMAD1 controls expression of RGL2; RHCE; RHD; RHOG; RIMS1; RIPOR2; RNF144B; RNF152; ROCK1; RORA; RPL7; RPP21; RPRD2; RPS14; RRM1; RTCA; RUNX2; S1PR1; SEMA4A; SERPINB5; SERTAD3; SGCD; SH3KBP1; SHC1; SIPA1.
SMAD1 controls expression of SKAP1; SKIDA1; SLAIN1; SLC25A4; SLC26A9; SLC4A2; SLC8A3; SMARCA1; SMG1; SMYD2; SNPH; SNX12; SOX21; SP3; SPEF1; SPOP; SPTAN1; SRRM1; ST18; STMN1; STX5; SUFU; SYT11; SYVN1; TAGLN.
SMAD1 controls expression of TARBP2; TBP; TEAD1; THADA; TINAGL1; TMEM255A; TNS2; TPR; TSHZ1; TSPOAP1; TSSK3; TWIST1; UBE2Q1; UBE4B; UBXN10; UFD1; VEGFA; WBP2NL; WDR81; WT1; XPO4; YBX2; ZEB2; ZFHX3; ZFP91.
SMAD1 controls expression of ZNF324B; ZNF362; ZNF462; ZNF532; ZSCAN20; ZSWIM8.
SMAD1 has its expression controlled by AR; ATF2; ATF4; CDX2; CEBPB; CEBPD; CREB1; CUX1; EGR2; FOXD3; FOXF2; FOXJ1; FOXO1; FOXO4; FOXQ1; HSF1; HSF2; LEF1; MSX1; NR1H4; PAX4; PBX1; POU1F1; TCF4; VSX1.